Organism: Sus scrofa
Source: Gene Ontology annotations
Aspect: biological process
Evidence codes: IEA electronic annotation

Genes annotated directly (2):
- AGT (angiotensinogen): involved in, IEA
- AGTR2 (angiotensin II receptor type 2): involved in, IEA

GO term: negative regulation of neurotrophin TRK receptor signaling pathway
Any process that stops, prevents, or reduces the frequency, rate or extent of the neurotrophin TRK receptor signaling pathway.
Identifier: GO:0051387
Synonyms: down regulation of nerve growth factor receptor signaling pathway; down-regulation of nerve growth factor receptor signaling pathway; downregulation of nerve growth factor receptor signaling pathway; negative regulation of nerve growth factor receptor signalling pathway; negative regulation of NGF receptor signaling pathway; negative regulation of NGF receptor signalling pathway
Parent terms: is a negative regulation of signal transduction; is a regulation of neurotrophin TRK receptor signaling pathway; is a negative regulation of cellular response to growth factor stimulus
Regulates: negatively regulates neurotrophin TRK receptor signaling pathway
